GO term: 5'-3' DNA exonuclease activity
Species: Saccharomyces cerevisiae S288C
Database: Gene Ontology annotations
Description: Catalysis of the sequential cleavage of mononucleotides from a free 5' terminus of a DNA molecule.
Identifier: GO:0035312
Synonyms: 5'-3' exodeoxyribonuclease activity
Parent terms: is a 5'-3' exonuclease activity; is a DNA exonuclease activity, producing 5'-phosphomonoesters
Child terms with annotated genes: single-stranded DNA 5'-3' DNA exonuclease activity (1); double-stranded DNA 5'-3' DNA exonuclease activity (2)
Aspect: molecular function
Evidence codes: IBA biological aspect of ancestor; IEA electronic annotation; IMP mutant phenotype

Genes annotated directly (3):
- PSO2 (DNA cross-link repair protein PSO2): enables, IBA
- EXO1 (Rad2 family nuclease EXO1): enables, IEA
- DIN7 (exodeoxyribonuclease DIN7): enables, IMP PMID:23598996

Further genes annotated to more specific terms (3):
TRM2 EXO5 YEN1
